Set: 5FAD m6A sequecing
Species: Homo sapiens
Database: Enrichr library Enrichr Users Contributed Lists 2020
Set type: gene lists contributed by users
Resource: https://maayanlab.cloud/Enrichr

Genes (149):
- ACAD9 (acyl-CoA dehydrogenase family member 9)
- APBA1 (amyloid beta precursor protein binding family A member 1)
- ARHGAP21 (Rho GTPase activating protein 21)
- ATXN7L1 (ataxin 7 like 1)
- BBS12 (Bardet-Biedl syndrome 12)
- BCHE (butyrylcholinesterase)
- BCL9 (BCL9 transcription coactivator)
- BMPR2 (bone morphogenetic protein receptor type 2)
- CAND1 (cullin associated and neddylation dissociated 1)
- CBX8 (chromobox 8)
- CCDC25 (coiled-coil domain containing 25)
- CCT8 (chaperonin containing TCP1 subunit 8)
- CDCA2 (cell division cycle associated 2)
- CDH2 (cadherin 2)
- CDK19 (cyclin dependent kinase 19)
- CHD8 (chromodomain helicase DNA binding protein 8)
- CHKA (choline kinase alpha)
- CHMP7 (charged multivesicular body protein 7)
- CLN8 (CLN8 transmembrane ER and ERGIC protein)
- CMBL (carboxymethylenebutenolidase homolog)
- CMPK2 (cytidine/uridine monophosphate kinase 2)
- COL23A1 (collagen type XXIII alpha 1 chain)
- CXCL12 (C-X-C motif chemokine ligand 12)
- CYTH4 (cytohesin 4)
- DKC1 (dyskerin pseudouridine synthase 1)
- DOHH (deoxyhypusine hydroxylase)
- DPF3 (double PHD fingers 3)
- EGFL7 (EGF like domain multiple 7)
- EHD1 (EH domain containing 1)
- ELAVL3 (ELAV like RNA binding protein 3)
- ELP3 (elongator acetyltransferase complex subunit 3)
- ESYT3 (extended synaptotagmin 3)
- ETNK1 (ethanolamine kinase 1)
- FAT1 (FAT atypical cadherin 1)
- FBXO22 (F-box protein 22)
- FHL1 (four and a half LIM domains 1)
- FOSL2 (FOS like 2, AP-1 transcription factor subunit)
- FOXJ1 (forkhead box J1)
- G3BP2 (G3BP stress granule assembly factor 2)
- GPLD1 (glycosylphosphatidylinositol specific phospholipase D1)
- GPR158 (G protein-coupled receptor 158)
- GPR37 (G protein-coupled receptor 37)
- GPR61 (G protein-coupled receptor 61)
- GPR68 (G protein-coupled receptor 68)
- HAUS2 (HAUS augmin like complex subunit 2)
- HIVEP3 (HIVEP zinc finger 3)
- HR (HR lysine demethylase and nuclear receptor corepressor)
- HSPG2 (heparan sulfate proteoglycan 2)
- HUWE1 (HECT, UBA and WWE domain containing E3 ubiquitin protein ligase 1)
- IL20RB (interleukin 20 receptor subunit beta)
- ILF3 (interleukin enhancer binding factor 3)
- IPPK (inositol-pentakisphosphate 2-kinase)
- IQSEC2 (IQ motif and Sec7 domain ArfGEF 2)
- ITPKC (inositol-trisphosphate 3-kinase C)
- JARID2 (jumonji and AT-rich interaction domain containing 2)
- KBTBD2 (kelch repeat and BTB domain containing 2)
- KMT2D (lysine methyltransferase 2D)
- KPNB1 (karyopherin subunit beta 1)
- KSR2 (kinase suppressor of ras 2)
- LEKR1 (leucine, glutamate and lysine rich 1)
- LYSMD3 (LysM domain containing 3)
- M6PR (mannose-6-phosphate receptor, cation dependent)
- MADD (MAP kinase activating death domain)
- MDM4 (MDM4 regulator of p53)
- MEX3C (mex-3 RNA binding family member C)
- MFSD6 (major facilitator superfamily domain containing 6)
- MGA (MAX dimerization protein MGA)
- MGAT5B (alpha-1,6-mannosylglycoprotein 6-beta-N-acetylglucosaminyltransferase B)
- MORF4L1 (mortality factor 4 like 1)
- MRPS35 (mitochondrial ribosomal protein S35)
- NEGR1 (neuronal growth regulator 1)
- NEUROG2 (neurogenin 2)
- NIP7 (nucleolar pre-rRNA processing protein NIP7)
- NPAS1 (neuronal PAS domain protein 1)
- NR2C2 (nuclear receptor subfamily 2 group C member 2)
- NUCB1 (nucleobindin 1)
- OPTN (optineurin)
- PARP1 (poly(ADP-ribose) polymerase 1)
- PEAK1 (pseudopodium enriched atypical kinase 1)
- POFUT3 (protein O-fucosyltransferase 3)
- POLR2D (RNA polymerase II subunit D)
- POP5 (POP5 ribonuclease P/MRP subunit)
- PPM1K (protein phosphatase, Mg2+/Mn2+ dependent 1K)
- PPP6R3 (protein phosphatase 6 regulatory subunit 3)
- PREB (prolactin regulatory element binding)
- PRMT7 (protein arginine methyltransferase 7)
- PRPF3 (pre-mRNA processing factor 3)
- PRSS36 (serine protease 36)
- PTK2 (protein tyrosine kinase 2)
- PURB (purine rich element binding protein B)
- RAD51AP1 (RAD51 associated protein 1)
- RBM19 (RNA binding motif protein 19)
- RBM33 (RNA binding motif protein 33)
- REV3L (REV3 like, DNA directed polymerase zeta catalytic subunit)
- RGMA (repulsive guidance molecule BMP co-receptor a)
- RIMBP3 (RIMS binding protein 3)
- RIMBP3B (RIMS binding protein 3B)
- RIMBP3C (RIMS binding protein 3C)
- RIMKLA (ribosomal modification protein rimK like family member A)
- RLIM (ring finger protein, LIM domain interacting)
- RNF130 (ring finger protein 130)
- RPE (ribulose-5-phosphate-3-epimerase)
- RPEL1 (ribulose-5-phosphate-3-epimerase like 1)
- RPUSD4 (RNA pseudouridine synthase D4)
- SALL4 (spalt like transcription factor 4)
- SEC16A (SEC16 homolog A, endoplasmic reticulum export factor)
- SEMA3C (semaphorin 3C)
- SEPSECS (Sep (O-phosphoserine) tRNA:Sec (selenocysteine) tRNA synthase)
- SERINC1 (serine incorporator 1)
- SETBP1 (SET binding protein 1)
- SETD3 (SET domain containing 3, actin N3(tau)-histidine methyltransferase)
- SF3B1 (splicing factor 3b subunit 1)
- SGK1 (serum/glucocorticoid regulated kinase 1)
- SHPK (sedoheptulokinase)
- SLC35A4 (solute carrier family 35 member A4)
- SLC37A1 (solute carrier family 37 member 1)
- SNX18 (sorting nexin 18)
- SPECC1L (sperm antigen with calponin homology and coiled-coil domains 1 like)
- SRCAP (Snf2 related CREBBP activator protein)
- SSBP3 (single stranded DNA binding protein 3)
- SUGP1 (SURP and G-patch domain containing 1)
- SYF2 (SYF2 pre-mRNA splicing factor)
- SYNCRIP (synaptotagmin binding cytoplasmic RNA interacting protein)
- SYNE1 (spectrin repeat containing nuclear envelope protein 1)
- TASP1 (taspase 1)
- TIGD5 (tigger transposable element derived 5)
- TIMP4 (TIMP metallopeptidase inhibitor 4)
- TJP2 (tight junction protein 2)
- TMEFF2 (transmembrane protein with EGF like and two follistatin like domains 2)
- TRAK2 (trafficking kinesin protein 2)
- TRIM62 (tripartite motif containing 62)
- TRIM71 (tripartite motif containing 71)
- TRIT1 (tRNA isopentenyltransferase 1)
- TRMT6 (tRNA methyltransferase 6 non-catalytic subunit)
- TSHZ1 (teashirt zinc finger homeobox 1)
- TTC39B (tetratricopeptide repeat domain 39B)
- TXNDC5 (thioredoxin domain containing 5)
- UBR5 (ubiquitin protein ligase E3 component n-recognin 5)
- URB2 (URB2 ribosome biogenesis homolog)
- WBP11 (WW domain binding protein 11)
- WDR43 (WD repeat domain 43)
- WRAP53 (WD repeat containing antisense to TP53)
- XAF1 (XIAP associated factor 1)
- XIST (X inactive specific transcript)
- XPNPEP3 (X-prolyl aminopeptidase 3)
- YTHDF2 (YTH N6-methyladenosine RNA binding protein F2)
- ZDHHC6 (zDHHC palmitoyltransferase 6)
- ZFP90 (ZFP90 zinc finger protein)
- ZNRF3 (zinc and ring finger 3)
